Organism: Homo sapiens
Source: Enrichr library Rummagene signatures
Set type: gene sets mined from supplementary tables of open-access papers
Resource: https://rummagene.com/

Labelled up (186):
ABHD11, ABLIM2, ACP2, ADARB1, AMDHD2, ARPC3, ARPP21, ATP6V0D1, CACNA1B, CALR, CARD6, CC2D1B, CCNYL1, CCNYL2, CCNYL3, CDH23, CDHR1, CELF6, CFAP276, CFP, CISH, CLCF1, CLIP4, CLTA, CLTC,
CNIH2, COL24A1, COL28A1, COX7C, CRTC1, CST11, CST3, CTSA, CTTN, CXCR3, CXCR6, CXXC5, CYFIP1, DCHS1, DEPP1, DHCR24, DLX1, DNAJB1, DOLK, EFCAB14, EIF4E2, ELAPOR1, EVA1B, F13A1, FAM124B,
FAM76A, FARP1, FASN, FBLN1, FKBP4, FLVCR2, FRMPD1, FTL, GCNT3, GDF11, GGA2, GJC2, GLA, GLMP, GPATCH4, GPC5, GPR156, GPR17, GPR183, GPR34, GPR39, GRWD1, HAPLN4, HMGCS1, HMOX1,
HS3ST3B1, HSPA1B, HSPA5, HSPA8, HSPH1, HTR2B, HTRA3, ICOSLG, IFI27, IFI27L1, IFI27L2, IFI30, IL17RE, IL20RB, IL34, KCNJ2, KCTD3, LAMTOR1, LRRC18, LRRC4, LRRD1, LVRN, MAN1C1, MAP1A, MAP1B,
MAPKBP1, MINAR1, MLC1, MSMO1, MSTO1, MTSS1, MTSS2, MTUS1, MYBPC3, MYD88, MYL6, MYO7B, MYOF, NCKAP1, NEK10, NOL6, NPB, NPTXR, NRCAM, NRG3, NTN3, NXPE2, OCRL, P2RY1, PDE4B,
PDZD11, PLAU, PLD2, PLEK2, PLXNB1, POLR1G, POLR2L, POP1, PRDM1, PRDX1, PRKX, PRKY, PRR19, PRSS12, PSD3, PTGER2, RABL6, RAG2, RBM12, RBMS3, RENBP, RHOBTB2, RRP9, RSAD2, S1PR1,
SEL1L2, SEMA4D, SFXN2, SH3RF1, SIGLEC10, SIGLEC11, SIGLEC15, SIGLEC16, SLC12A7, SLC2A6, SMAD1, SPTLC3, SRRT, SSPN, SSUH2, ST3GAL5, ST8SIA5, STUM, TBC1D9, TCL1A, TMED9, TMEM121B, TMEM273, TMPRSS2, TREX1,
TRIM17, TSACC, TUBA8, TUBB4B, TULP3, UBAP2L, UPB1, URB2, ZBP1, ZDHHC14, ZNF607

Set: PMC9789686-bcd-20-0183 supp1.xlsx-Up-Up Regulated Genes
Study: PMC9789686
